Immune System Diseases
Homo sapiens, Comparative Toxicogenomics Database

Identifier: MESH:D007154

Marker or mechanism genes (5):
- ARG1 (arginase 1): PMID 21239484
- CNR2 (cannabinoid receptor 2): PMID 16924491
- EIF2AK4 (eukaryotic translation initiation factor 2 alpha kinase 4): PMID 21239484
- POMC (proopiomelanocortin): PMID 6107850
- TRPM7 (transient receptor potential cation channel subfamily M member 7): PMID 30770447
